# Granulovacuolar degeneration

Organism: Homo sapiens
Source: Human Phenotype Ontology gene annotations

Electron-dense granules within double membrane-bound cytoplasmic vacuoles.

Genes with this phenotype in their diseases (1):
- MAPT (microtubule associated protein tau): supranuclear palsy, progressive, 1 (OMIM:601104)

Identifier: HP:0002528
Parent terms: is a Abnormal cerebral morphology; is a Neurodegeneration
